Gene set: histone acetyltransferase activity (GO:0004402)
Species: Caenorhabditis elegans
Database: WormEnrichr library Coexpression Predicted GO Molecular Function 2018
Set type: genes predicted for the term from their co-expression with genes already linked to it

Genes (47):
ani-1, arid-1, asd-1, athp-2, cdl-1, ced-9, cya-1, cyk-4, dcap-2, dscc-1, dsh-2, ergo-1, fcd-2, him-1, htz-1, icp-1, jmjd-2, lem-4, let-418, lex-1, lin-35, lin-53, lin-54, mcm-10, mes-4,
mlh-1, npp-10, pbrm-1, pcn-1, phf-10, pig-1, plk-1, pola-1, pole-1, prp-8, scc-1, scc-3, sftb-1, sin-3, sup-17, swsn-2.2, tba-1, tim-1, tlk-1, unc-71, wnk-1, zen-4
